ATP6V0C (Homo sapiens): relations recorded in curated interaction databases

ATP6V0C interacts with AQP6 (IntAct/BioGRID) [PMID 32296183]; ARF6 (HPRD) [PMID 16415858]; ASGR2 (IntAct/BioGRID) [PMID 32296183]; ATP5F1A (BioGRID) [PMID 33961781]; ATP5F1B (IntAct/BioGRID) [PMID 28514442, 33961781]; ATP5F1C (BioGRID) [PMID 33961781]; ATP5F1D (BioGRID) [PMID 33961781]; ATP5IF1 (BioGRID) [PMID 33961781]; ATP5MC1 (BioGRID) [PMID 33961781]; ATP5MG (BioGRID) [PMID 33961781]; ATP5PB (BioGRID) [PMID 33961781]; ATP5PF (BioGRID) [PMID 33961781]; ATP5PO (BioGRID) [PMID 33961781]; ATP6AP1 (BioGRID) [PMID 33961781, 35271311]; ATP6AP2 (IntAct/BioGRID) [PMID 26186194, 28514442, 33961781, 35271311]; ATP6V0A1 (BioGRID) [PMID 33961781, 35271311]; ATP6V0A2 (IntAct/BioGRID) [PMID 28514442, 33961781, 35271311]; ATP6V0A4 (BioGRID) [PMID 33961781]; ATP6V0D1 (IntAct/BioGRID) [PMID 28514442, 33961781, 35271311]; ATP6V0D2 (IntAct/BioGRID) [PMID 28514442, 33961781]; ATP6V1B1 (BioGRID) [PMID 33961781]; ATP6V1B2 (BioGRID) [PMID 35271311]; ATP6V1F (BioGRID) [PMID 33961781]; ATP6V1G2 (BioGRID) [PMID 33961781]; BORCS6 (BioGRID) [PMID 33961781].
ATP6V0C interacts with BSCL2 (BioGRID) [PMID 33961781]; CAMK2A (BioGRID) [PMID 33961781]; CANX (BioGRID) [PMID 35271311]; CCDC115 (BioGRID) [PMID 33961781]; CD27 (BioGRID) [PMID 33961781]; CD53 (IntAct/BioGRID) [PMID 32296183]; CD69 (IntAct/BioGRID) [PMID 32296183]; CD79A (IntAct/BioGRID) [PMID 32296183]; CDK1 (BioGRID) [PMID 36736316]; CERS2 (IntAct/BioGRID/HPRD) [PMID 11543633, 21988832, 33961781]; CERS3 (BioGRID) [PMID 33961781]; CFTR (IntAct) [PMID 36012204]; CLEC14A (IntAct/BioGRID) [PMID 32296183]; CLEC17A (IntAct/BioGRID) [PMID 32296183]; CLEC2D (IntAct/BioGRID) [PMID 32296183]; CLEC4A (BioGRID) [PMID 33961781]; CLIC1 (IntAct/BioGRID) [PMID 21988832]; CMTM8 (BioGRID) [PMID 33961781]; CPLX4 (IntAct/BioGRID) [PMID 32296183]; CREB3 (IntAct/BioGRID) [PMID 21516116, 31515488]; CTBP1 (IntAct) [PMID 31041561]; CYB5A (BioGRID) [PMID 31536960]; CYB5R3 (BioGRID) [PMID 33961781]; DIABLO (IntAct) [PMID 32296183]; DNAJC1 (IntAct/BioGRID) [PMID 32296183].
ATP6V0C interacts with DRD2 (IntAct/BioGRID) [PMID 28298427]; EDA (IntAct/BioGRID) [PMID 25416956, 31515488]; EDA2R (IntAct/BioGRID) [PMID 32296183]; ERBB2 (IntAct/BioGRID) [PMID 31980649]; ERGIC3 (IntAct) [PMID 32296183]; ERH (IntAct/BioGRID) [PMID 32296183]; ERMP1 (BioGRID) [PMID 33961781]; EVI2A (IntAct/BioGRID) [PMID 32296183]; FAM210B (IntAct/BioGRID) [PMID 32296183]; FAM241B (IntAct/BioGRID) [PMID 28514442, 33961781]; FFAR2 (IntAct/BioGRID) [PMID 32296183]; FNDC1 (BioGRID) [PMID 33961781]; FNDC9 (IntAct) [PMID 32296183]; GPR152 (IntAct/BioGRID) [PMID 32296183]; GPR25 (IntAct/BioGRID) [PMID 32296183]; GPR42 (IntAct/BioGRID) [PMID 32296183]; HADHB (BioGRID) [PMID 31536960]; HBB (BioGRID) [PMID 33961781]; HNF4A (BIND) [PMID 14988562]; HSD17B13 (IntAct/BioGRID) [PMID 32296183]; HTR2C (IntAct/BioGRID) [PMID 28298427]; IL10RA (IntAct) [PMID 32296183]; IL7R (IntAct) [PMID 32296183]; KDSR (BioGRID) [PMID 33961781]; KIAA2013 (IntAct/BioGRID) [PMID 28514442].
ATP6V0C interacts with KIF2C (BioGRID) [PMID 33961781]; KLK6 (IntAct) [PMID 32814053]; KLRC1 (IntAct/BioGRID) [PMID 32296183]; LAMTOR1 (BioGRID) [PMID 33961781, 36476874]; LGALS1 (BioGRID) [PMID 33961781]; LIN28A (IntAct) [PMID 34816099]; LMNA (BioGRID) [PMID 24623722]; LRRC25 (IntAct/BioGRID) [PMID 32296183]; MAPT (IntAct) [PMID 35063084]; MARK3 (IntAct/BioGRID/HPRD) [PMID 16169070]; MCEMP1 (IntAct/BioGRID) [PMID 32296183]; MDFI (IntAct/BioGRID) [PMID 21516116]; MGST1 (BioGRID) [PMID 31536960]; MSR1 (IntAct/BioGRID) [PMID 25416956, 32296183]; MT-ATP6 (BioGRID) [PMID 33961781]; MT-ATP8 (BioGRID) [PMID 33961781]; MTUS2 (IntAct/BioGRID) [PMID 28514442, 33961781]; NEDD8-MDP1 (BioGRID) [PMID 33961781]; NIPAL3 (IntAct/BioGRID) [PMID 32296183]; NIPSNAP2 (BioGRID) [PMID 31536960]; NPC1 (BioGRID) [PMID 33144569]; OPRM1 (IntAct/BioGRID) [PMID 32296183]; PDCD1LG2 (IntAct/BioGRID) [PMID 32296183]; PDGFRB (IntAct) [PMID 1334459]; PI16 (IntAct/BioGRID) [PMID 32296183].
ATP6V0C interacts with PILRB (BioGRID) [PMID 33961781]; PSMA3 (IntAct/BioGRID) [PMID 25416956]; PTPRE (IntAct/BioGRID) [PMID 28514442]; REEP4 (IntAct) [PMID 32296183]; RETREG3 (IntAct/BioGRID) [PMID 32296183, 33961781]; RHOJ (BioGRID) [PMID 31871319]; RIGI (BioGRID) [PMID 32513696]; RNF182 (BioGRID) [PMID 18298843]; SCN3B (IntAct/BioGRID) [PMID 32296183]; SH2D3A (BioGRID) [PMID 33961781]; SLC14A1 (BioGRID) [PMID 33961781]; SLC34A2 (BioGRID) [PMID 33961781]; SLC35E3 (IntAct/BioGRID) [PMID 32296183]; SLC38A7 (BioGRID) [PMID 35561222]; SLC7A1 (IntAct/BioGRID) [PMID 32296183]; SMIM3 (IntAct/BioGRID) [PMID 25416956, 32296183]; SPACA1 (IntAct/BioGRID) [PMID 32296183]; SSMEM1 (IntAct/BioGRID) [PMID 32296183]; STOM (IntAct/BioGRID) [PMID 32296183]; STX12 (BioGRID) [PMID 35271311]; SUSD3 (IntAct/BioGRID) [PMID 32296183]; TAPBP (BioGRID) [PMID 33961781]; TCIRG1 (BioGRID) [PMID 33961781]; TCTN3 (IntAct/BioGRID) [PMID 26638075]; TECR (BioGRID) [PMID 33961781].
ATP6V0C interacts with TMEM139 (IntAct/BioGRID) [PMID 32296183]; TMEM185A (BioGRID) [PMID 33961781]; TMEM186 (BioGRID) [PMID 33961781]; TMEM199 (IntAct/BioGRID) [PMID 28514442, 33961781]; TMEM259 (BioGRID) [PMID 33961781]; TMEM31 (BioGRID) [PMID 32296183]; TMEM87A (BioGRID) [PMID 33961781]; TMEM9 (IntAct/BioGRID) [PMID 32296183]; VAMP3 (BioGRID) [PMID 35271311]; VMA21 (IntAct/BioGRID) [PMID 28514442, 33961781]; VSIR (IntAct/BioGRID) [PMID 32296183]; XKR4 (BioGRID) [PMID 33961781]; YIF1B (BioGRID) [PMID 33961781]; ZCCHC12 (IntAct/BioGRID) [PMID 32296183].
ATP6V0C is in a complex with ATP6AP1 (IntAct) [PMID 14681455, 32001091, 33065002]; ATP6AP2 (IntAct) [PMID 14681455, 32001091, 33065002]; ATP6V0A1 (IntAct) [PMID 14681455, 32001091, 33065002]; ATP6V0A2 (IntAct) [PMID 14681455, 32001091, 33065002]; ATP6V0A4 (IntAct) [PMID 14681455, 32001091, 33065002]; ATP6V0B (IntAct) [PMID 14681455, 32001091, 33065002]; ATP6V0D1 (CORUM) [PMID 25002183]; ATP6V1A (IntAct/CORUM) [PMID 14681455, 25002183, 32001091, 33065002]; ATP6V1B2 (CORUM) [PMID 25002183]; ATP6V1D (IntAct) [PMID 14681455, 32001091, 33065002]; ATP6V1F (IntAct) [PMID 14681455, 32001091, 33065002]; ATP6V1H (IntAct) [PMID 14681455, 32001091, 33065002]; AXIN1 (CORUM) [PMID 25002183]; LAMTOR1 (CORUM) [PMID 25002183]; LAMTOR2 (CORUM) [PMID 25002183]; LAMTOR3 (CORUM) [PMID 25002183]; LAMTOR4 (CORUM) [PMID 25002183]; LAMTOR5 (CORUM) [PMID 25002183]; PRKAA1 (CORUM) [PMID 25002183]; PRKAB1 (CORUM) [PMID 25002183]; PRKAG1 (CORUM) [PMID 25002183]; RNASEK (IntAct) [PMID 14681455, 32001091, 33065002]; STK11 (CORUM) [PMID 25002183]; TCIRG1 (IntAct) [PMID 14681455, 32001091, 33065002].